Organism: Homo sapiens
Source: ChEA3 tissue library, muscle
Content: genes co-expressed with the factor in samples of this tissue

Co-expressed genes (300):
AMOT, VAV3, POLR2D, AGTPBP1, GREB1L, SLC8A3, CHST8, UBA2, KY, MYOM3, SRGAP3, TMEM38B, RP11-57K17.1, AC010522.1, CR1L, HPCA, RP11-766F14.2, CCDC142, PAX3, TMEM131L, GAS2, SLC27A2, GSTA9P, E2F8, CNNM3,
HBZ, ANAPC1, ZNF566, PRSS57, FAM13C, P2RY12, PPP1R16B, AC006427.2, TRIM45, YY1AP1, TRGV10, SDR16C5, MARK3P3, RETN, EXOC5P1, RP11-347H15.2, PCDHB4, UBXN2A, RP11-589N15.1, TMCC1P1, RP11-342F17.2, P2RY13, RP1-261G23.4, RP11-511I11.1, LONRF2P2,
NPHP1, OR7E148P, PCMTD1P7, RP5-874C20.8, POU3F1, MSGN1, F9, CACYBPP2, SFMBT2, DENND11, ENPEP, BUD13P1, FSD1L, PPARGC1B, RP5-1132H15.3, DNAJB5P1, PPM1L, TTC33, NEU3, VN2R19P, CTD-2213F21.1, FRMPD2B, STON2, AGBL1, RP11-567M21.3,
RP11-318A15.7, CTD-2349B8.1, AL358852.1, SPRY1, POLA1, SIX4, RP11-259P6.3, ALDH1A2, C2CD4B, PDIK1L, RP5-875O13.7, RBM14-RBM4, RP11-1K3.1, TLE4, HMG20A, PWWP3B, HERC1, AP4S1, PM20D2, H2BP2, PPP1R9A, XXBAC-BPG248L24.12, AC006978.6, CRKL, MAF,
USF3, CEP85L, GFRAL, SEPTIN7P3, STEEP1, AD000671.6, RP11-259P15.4, RYKP1, SLC16A10, KBTBD2, CA3, CECR2, RBL1, RMND5A, GEMIN5, RPS3P7, TBX15, NAA50, SFXN5, DBP, HELZ, CDC5L, SERBP1, PMS2P2, HEY1,
FDXACB1, PATJ, PLCL2, LRP1B, PALD1, CD80, MYOM2, TARS2, GALNTL6, MTMR3, PLA2G4E, ZIC4, KLHL41, ZIC1, EPHB1, ADGRE3, RNF115, CCDC39, FOXD4L1, SMIM21, DSCAML1, CCNB3, SLC16A14, SPX, SFTPA1,
CLASP1, DDI2, ZNRF2, TYRP1, ZNF385C, SP9, HOXA10-HOXA9, ZSCAN31, RFESD, RBSN, AMY2B, CTD-3006G17.2, TNKS2, CEP83, AC003002.4, AC018755.18, PTGR3, MED12L, BEST3, FUT2BP, CAPSL, B3GALNT2, WSCD1, GYPB, AGTR2,
KCNJ1, TMEM65, PLD6, CTD-2325K12.1, DNAH3, KIF1B, TMCC3, SCAF8, ENDOD1, CCDC134, ARHGAP11B, TUBBP1, CLNS1AP1, KREMEN1, DGCR6, RASGEF1C, POLE, TTLL11, SP4, FSD2, ALDH8A1, ATP8A1, SOWAHA, PXDNL, SCGN,
ZFP3, COX15, HOMER2, ZNF385D, SFMBT1, SMOC2, RP11-576N17.6, SLCO5A1, TPM3, NT5C3A, NUDT3, USO1, FRMD7, TEFM, RASSF9, MAP4K1, GS1-410F4.5, MAGIX, E2F6P4, SSH2, FAM184B, MEF2C, METTL16, EPB41, EYA4,
MCIDAS, USP24, CATIP, DNAJC17, C19orf44, STARD7, CENPV, GPHN, FAF1, TULP4, UNGP3, RNF122, SYCP3, CPT2, ZSCAN5A, ZNF398, IL31RA, KLHL35, GRIN3A, RAVER2, CEBPG, SCUBE2, CYP2D7, RP1-169K13.3, SYP,
PPP2R3A, FGGY, PRKAA2, ATE1, RP11-475E11.9, NRAP, USP13, MTREX, FANCC, SEMA4A, ZNF438, GPBP1L1, ZNF790, C19orf81, PTPN4, MYPN, CYP4F32P, ASB11, GDAP1, VEZT, LIMCH1, EIF3L, SRL, RP11-107E21.1, FOXJ3,
GUSBP3, AC096949.1, CALCRL, COCH, TPST2P1, EMX1, KLHL24, AMOTL1, ENSA, ASXL2, AURKB, SCN3B, RNF144B, RP11-490K7.4, ZNF420, APPL1, SNHG33, PRKG1, AC013461.1, PARD3, RP11-18B3.2, MTRNR2L6, ASAH2B, DACH1, ZSCAN23

Transcription factor: ALX4 (ALX homeobox 4)
